response to cAMP
Homo sapiens, Gene Ontology annotations

Any process that results in a change in state or activity of a cell or an organism (in terms of movement, secretion, enzyme production, gene expression, etc.) as a result of a cAMP (cyclic AMP, adenosine 3',5'-cyclophosphate) stimulus.

Identifier: GO:0051591
Synonyms: response to 3',5' cAMP; response to 3',5'-cAMP; response to adenosine 3',5'-cyclophosphate; response to cyclic AMP
Parent terms: is a response to purine-containing compound; is a response to organophosphorus; is a response to oxygen-containing compound
Child terms with annotated genes: cellular response to cAMP (52)
Aspect: biological process
Evidence codes: IDA direct assay; IEA electronic annotation; IEP expression pattern; IMP mutant phenotype; ISS sequence or structural similarity

Genes annotated directly (6):
- DUOX2 (dual oxidase 2): involved in, IDA PMID:15062544; ISS; IEA
- VGF (VGF nerve growth factor inducible): involved in, IEP PMID:10381005
- NDUFS4 (NADH:ubiquinone oxidoreductase subunit S4): involved in, IMP PMID:11165261; IMP PMID:11181577
- DUOX1 (dual oxidase 1): involved in, IDA PMID:15062544; ISS; IEA
- DGKQ (diacylglycerol kinase theta): involved in, IDA PMID:23610160
- CITED1 (Cbp/p300 interacting transactivator with ED-rich tail 1): involved in, ISS; IEA

Genes annotated directly: involved in, IEA (26):
- AANAT (aralkylamine N-acetyltransferase)
- ALAS1 (5'-aminolevulinate synthase 1)
- AREG (amphiregulin)
- BIRC2 (baculoviral IAP repeat containing 2)
- BSG (basigin (Ok blood group))
- CARM1 (coactivator associated arginine methyltransferase 1)
- CDO1 (cysteine dioxygenase type 1)
- CNGA3 (cyclic nucleotide gated channel subunit alpha 3)
- COL1A1 (collagen type I alpha 1 chain)
- CPS1 (carbamoyl-phosphate synthase 1)
- DUSP1 (dual specificity phosphatase 1)
- FOS (Fos proto-oncogene, AP-1 transcription factor subunit)
- FOSB (FosB proto-oncogene, AP-1 transcription factor subunit)
- GUCD1 (guanylyl cyclase domain containing 1)
- HMGCS2 (3-hydroxy-3-methylglutaryl-CoA synthase 2)
- MMP19 (matrix metallopeptidase 19)
- OXT (oxytocin/neurophysin I prepropeptide)
- PER1 (period circadian regulator 1)
- PKLR (pyruvate kinase L/R)
- PNPT1 (polyribonucleotide nucleotidyltransferase 1)
- REN (renin)
- SLC6A3 (solute carrier family 6 member 3)
- SREBF1 (sterol regulatory element binding transcription factor 1)
- TAT (tyrosine aminotransferase)
- TOP1 (DNA topoisomerase I)
- TYR (tyrosinase)

Further genes annotated to more specific terms (50):
AHR, AKAP6, AKAP7, AKAP9, APP, AQP1, AQP8, AQP9, ASS1, ATP5PO, CFTR, CRHBP, CRTC1, CRTC2, CRTC3, DMTN, EEF2K, FBP1, GATA1, GOT1, HCN1, HCN2, HCN3, HCN4, IGFBP5,
INHBB, INPP5K, ITPR2, KCNE1, KCNQ1, PDE2A, PDE4D, PENK, PKD2, RAP1A, RAP1B, RAP1BL, RAPGEF1, RAPGEF2, RAPGEF3, SCX, SLC26A3, SLC26A6, SLC5A5, SLC8A3, SRD5A1, STC1, TIFAB, WT1, ZFP36L1
